# PMC3702285-cddis2013211x6.pdf-343-KLF6 KLF6

Organism: Homo sapiens
Source: Enrichr library Rummagene transcription factors
Set type: gene sets mined from supplementary tables of open-access papers
Resource: https://rummagene.com/

Genes (27):
ABLIM3 ACVR1 ARHGEF17 ATF6 BPTF BRCC3 CLDN9 CNOT6 COX15 CYB5D2 CYP3A43 CYP3A5 ECI1 LOXL3 MRPL43 NCOA7 NKD2 PANK3 PLCB1 PMAIP1 RPA2 RPIA SERF2 SERPINB8 TOMM20
TRAPPC2 UPP1

Study: PMC3702285
